# Childhood Subependymal Giant Cell Astrocytoma

Organism: Homo sapiens
Source: Harmonizome dataset DisGeNET Gene-Disease Associations
Set type: disease
Association: gene-disease associations curated from genetic association studies
Measurement: genetic association by data aggregation from genome-wide association and other genetic association studies

Genes (14):
UBASH3B, TSC2, NKX2-1, CDK1, TP53, TSC1, MYC, SLC12A3, MTOR, DCX, ATRX, TESC, ANXA6, DPYSL3

Link: https://www.disgenet.org/browser/0/1/0/C1832034
